# ELAC2

Organism: Homo sapiens
Source: Harmonizome dataset MSigDB Cancer Gene Co-expression Modules
Set type: co-expressed gene
Association: gene-gene associations by co-expression of genes across collections of microarray samples
Measurement: gene expression by microarray or RNA-seq

elaC ribonuclease Z 2. The protein encoded by this gene has a C-terminal domain with tRNA 3′ processing endoribonuclease activity, which catalyzes the removal of the 3' trailer from precursor tRNAs. The protein also interacts with activated Smad family member 2 (Smad2) and its nuclear partner forkhead box H1 (also known as FAST-1), and reduced expression can suppress transforming growth factor-beta induced growth arrest. Mutations in this gene result in an increased risk of prostate cancer. Multiple transcript variants encoding different isoforms have been found for this gene. [provided by RefSeq, Sep 2009] (NCBI Entrez Gene Database, 60528)

Genes (46):
BANF1, CPSF6, DDX18, DDX21, DDX47, DHX15, EED, ELAC2, EXOSC8, FUS, HDAC1, HNRNPA3, HNRNPF, HNRNPK, HNRNPM, HNRNPR, IFT25, KPNB1, LAS1L, NAA15, NMT1, NOP14, NUP62, PABPN1, PDS5A,
PRPF31, PRPF40A, PSMA1, PSMC6, PSME2, RBMX, RPA1, SART3, SF3B2, SFPQ, SLC7A5P1, SMARCA5, SMC1A, SNRNP200, SRP54, SRSF1, SRSF10, TARDBP, U2SURP, ZC3H15, ZCCHC8

Link: http://www.broadinstitute.org/gsea/msigdb/cards/GNF2_ELAC2
